Organism: Homo sapiens
Source: CellMarker 2.0
Tissue: Peripheral blood
Condition: Acute Myeloid Leukemia

Marker genes (6):
- CCL3 (C-C motif chemokine ligand 3): experiment (PMID 32747558)
- CST3 (cystatin C): experiment (PMID 32747558)
- FCN1 (ficolin 1): experiment (PMID 32747558)
- LYZ (lysozyme): experiment (PMID 32747558)
- S100A8 (S100 calcium binding protein A8): experiment (PMID 32747558)
- S100A9 (S100 calcium binding protein A9): experiment (PMID 32747558)

Cell type: Monocyte, Peripheral blood, Acute Myeloid Leukemia
Cell Ontology: CL:0000576
Papers: Multidimensional study of the heterogeneity of leukemia cells in t(8;21) acute myelogenous leukemia identifies the subtype with poor outcome. Proceedings of the National Academy of Sciences of the United States of America 2020 (PMID 32747558)
